Disease: pheochromocytoma/paraganglioma syndrome 7
Species: Xenopus tropicalis
Database: Alliance of Genome Resources disease annotations
Description: A paraganglioma characterized by the development of neuroendocrine neoplasms, known as paragangliomas that has material_basis_in heterozygous mutation in the DLST gene on chromosome 14q24.
Identifier: DOID:0061222
Synonyms: DLST-RELATED CONDITION; Paragangliomas 7; PGL7; PPGL7
Parent terms: is a Hereditary Paraganglioma-Pheochromocytoma Syndromes
Evidence codes: IEA electronic annotation

Associated genes (1):
- dlst (dihydrolipoamide S-succinyltransferase (E2 component of 2-oxo-glutarate complex)): implicated via orthology, IEA based on DLST (Hsa)
